# tRNA queuosine(34) biosynthetic process from salvaged queuine

Organism: Gallus gallus
Source: Gene Ontology annotations
Aspect: biological process
Evidence codes: IEA electronic annotation

The chemical reactions and pathways resulting in the formation of tRNA queuosine(34) by salvaging available queuine.

Genes annotated directly (1):
- SLC35F2 (solute carrier family 35 member F2): involved in, IEA

Identifier: GO:0160255
Parent terms: is a tRNA queuosine(34) biosynthetic process
